Organism: Homo sapiens
Source: miEAA, miRPathDB GO Biological process mature

microRNAs (2):
hsa-miR-29b-3p hsa-miR-675-5p

microRNA set: inflammatory response to wounding
